Biliary papillomatosis
Homo sapiens, DisGeNET, all sources

UMLS: C1879344
Class: Neoplastic Process

Score below 0.1, mostly text-mined (20):
- KRAS (KRas proto-oncogene, GTPase)
- CDKN2A (cyclin dependent kinase inhibitor 2A)
- CDX2 (caudal type homeobox 2)
- CRP (C-reactive protein)
- DMBT1 (deleted in malignant brain tumors 1)
- FGFR2 (fibroblast growth factor receptor 2)
- HK1 (hexokinase 1)
- MUC1 (mucin 1, cell surface associated)
- MUC2 (mucin 2, oligomeric mucus/gel-forming)
- PCNA (proliferating cell nuclear antigen)
- PEX12 (peroxisomal biogenesis factor 12)
- PMP22 (peripheral myelin protein 22)
- ACTR1B (actin related protein 1B)
- NDRG1 (N-myc downstream regulated 1)
- CD274 (CD274 molecule)
- KRT20 (keratin 20)
- RNF43 (ring finger protein 43)
- BTBD8 (BTB domain containing 8)
- MMS
- LIAT1 (ligand of ATE1)
